Set: PMC4141782-pone.0105522.s006.xls-E2F5-Unnamed 1 E2F5
Species: Homo sapiens
Database: Enrichr library Rummagene transcription factors
Study: PMC4141782
Set type: gene sets mined from supplementary tables of open-access papers
Resource: https://rummagene.com/

Genes (13):
- ATP2B4 (ATPase plasma membrane Ca2+ transporting 4)
- CBY2 (chibby family member 2)
- CDH3 (cadherin 3)
- EPHB6 (EPH receptor B6)
- FUT4 (fucosyltransferase 4)
- GPRC5B (G protein-coupled receptor class C group 5 member B)
- ITGA1 (integrin subunit alpha 1)
- ITGA5 (integrin subunit alpha 5)
- ITGB3 (integrin subunit beta 3)
- PGAP4 (post-GPI attachment to proteins GalNAc transferase 4)
- PPM1M (protein phosphatase, Mg2+/Mn2+ dependent 1M)
- PSMB10 (proteasome 20S subunit beta 10)
- PTGFRN (prostaglandin F2 receptor inhibitor)
